Organism: Macaca mulatta
Source: Gene Ontology annotations
Aspect: biological process
Evidence codes: IEA electronic annotation

Genes annotated directly (1):
- NETO1 (neuropilin and tolloid like 1): involved in, IEA

GO term: anterograde axonal transport of neurotransmitter receptor complex
The directed movement of a neurotransmitter receptor complex along microtubules from the cell body toward the cell periphery in nerve cell axons.
Identifier: GO:0140231
Parent terms: is a receptor localization to synapse; is a neurotransmitter receptor transport; is a anterograde axonal protein transport
